Transcription factor: Nfia (nuclear factor I/A)
Organism: Mus musculus
Source: TFLink, small- and large-scale evidence (part 3 of 3)

Targets, continued:
Tbc1d13, Ypel2, Nceh1, AA474408, Cript, Gm9955, Zc4h2, Kcnh1, Adgra2, Dpf2, Ptprm, Usp46, Gm9958, Fibin, Nek8, Zgrf1, Zfand1, Dido1, Aimp2, Lzts3, Msl3l2, Smim5, Zdhhc16, Mettl2, Snx11,
Zfp566, Nek3, Psmb4, Bahcc1, Hebp2, Pecr, Slc22a15, Vamp8, Fbxw9, Plaat1, Cidea, Zfp276, Snd1, Smug1, Sfr1, Apol6, Aqp1, Lrp10, Mdh2, Ccdc85c, Prpf19, Matn2, Taf15, Gnl2, Atp6v1c1,
Prkacb, Gpcpd1, Jmjd1c, Cpsf1, Gpr19, Rell1, Vps72, Icam4, Agpat3, Cyp26b1, Pcgf5, Neil2, Usp28, Dbt, Adnp, Cacna1s, Mybpc2, Snrnp200, Hmgb2, Epha3, Amn1, Tcta, Pygb, Itgb3bp, Nudc,
Ptpn1, Agtpbp1, C1ql1, Gnas, Met, Elf5, Kars1, Hspa5, Rbm20, Rhebl1, Ippk, Glmp, Tpst1, Rock2, Coq10b, Mvb12a, Rufy2, Naca, Lmod1, Wdr90, Id2, Rabif, Myadm, Iffo2, Megf9,
Mpv17l2, Exoc8, Klhl28, Kif26b, Thap7, Rufy1, Mrps9, Dnaaf5, Ube2q1, Cyp2u1, Rtn4rl1, Nfxl1, Zbtb22, Rxylt1, Rbbp6, Rbbp8, Tsc22d3, Ninl, S1pr2, Pum3, Scrib, Hmga1, Lcor, Pdxk, Ccl27a,
Zfp182, Tlcd1, Pef1, Pkn3, Ankrd52, Spire2, Pds5b, Rgs6, Tab3, Pus7l, Clint1, Col6a3, Clock, Kiaa1522, Sh3gl1, Nsmce2, Phf8, Pals2, Tmem161b, Foxo1, Pacrgl, Ube2w, Zbtb40, Selenof, Rnaseh1,
Arhgap29, Srrm2, Psmb2, Cemip2, Odad4, Prmt6, Ppp1r11, Psmc3ip, Zfp960, Slc33a2, Vps26c, Psmd3, Cnot7, Abcc12, Limk1, Ntmt1, Tfcp2l1, Tnfrsf9, Wsb2, Acsf2, Sesn1, Myh10, Aimp1, Ywhaz, Tet2,
Tbc1d2, Eef1a1, Phf14, Baz2b, Hrct1, Aplf, Flad1, Comp, Atf5, Cog2, Lyrm4, Ccne1, Dusp8, Siglec15, Zmym3, Cwc22, Msl2, Map3k3, 2010315B03Rik, Sh3bgrl, Kcnj14, Pnpla3, Prkg2, Raly, Matn3,
Myo9b, Sh3tc1, Birc2, Nme3, Ndufs3, Utp15, F3, Nol8, Ube4b, Bcl3, Timp3, Tbxa2r, Ablim3, Zfp457, Shf, Pigg, Acp2, Ak9, Arhgap10, Pard3, Thnsl2, Flywch1, Letm1, Eif4h, Schip1,
Sipa1l1, Nckap1, Lrpap1, Syap1, Arhgap24, Daam1, Arl4c, Tex9, Asic3, Prkci, Dnm3, Psmd8, Etv6, Tfrc, Rab29, Spring1, Gtf2i, Utp14a, Usp3, Gabpb2, Ccdc91, Ccdc163, Unc119b, Limk2, Chmp7,
Zfp423, Iba57, Bst1, Fam234a, Nalf2, Klhl25, Sil1, Kmt2e, Tusc3, Scd1, Fem1a, Nim1k, Nars1, Coq2, Ankmy1, Exoc6, Lmcd1, Rnft2, Cip2a, Hmgxb3, Snx15, Wdr89, Cd300ld, Zfp106, Gm10644,
Tmem203, Gpatch2l, Zmiz1, Anxa1, Gsap, Plekha3, Btg2, Coxfa4, Arfgef2, Rcan1, Dars1, Zdhhc4, Fbxo42, Txlng, Foxm1, Vps4b, Mrps16, Slc43a2, Nhs, Dnajc13, Tmem120a, Txnrd2, Samd13, Map2k3, Cct4,
Mpz, Tuba1b, Maea, Afg3l1, Snapin, Rab8b, Ranbp2, H2ac11, Ift27, Bud31, Tmed1, Tmem168, Atg16l2, Fiz1, Picalm, Pphln1, Pex11g, Ints1, Rap2a, Dock7, Tmem60, Elac2, Lbh, Eif4a2, Klf5,
Mettl6, Gar1, Neu2, Gorab, Dnajc11, Orc6, C2cd2, Grn, Lrrc4c, Srcap, Rcor1, Impa2, Serhl, Pced1a, Reps1, Csdc2, Rnf19a, Usp24, Pkia, Smad2, Cilk1, Arvcf, Idh3g, Cacybp, Msx1,
Atg13, Rab4b, Smarcd1, Kbtbd7, Csnk2a2, Galnt2, Dtx2, Tmem170, Capn5, Hnrnpa2b1, Ccnt1, Gmeb2, Helz2, Insig1, Pkd2l2, Trim14, Prpf18, Samm50, Wdr43, Macroh2a1, Entr1, Rusc1, Pakap, Derl1, Ppp2r5b,
Cep41, Kif23, Supt20, Dennd3, Clta, Ptp4a3, Lhx3, St6galnac4, Ryk, Tmem121, Ctu2, Rictor, C2cd5, Snx12, Mindy4, Tubg1, Ppargc1b, Zfp846, Atf7ip, Nckap5l, Sec11c, Rab24, Rnd2, Zfp746, Sec16b,
Prmt5, Txnl4a, Procr, Slc25a15, Afg3l2, Vrk2, Mri1, Rps6kc1, Zcchc9, Evpl, Chst11, Etnk1, Togaram2, Hmgb3, BC049762, Gpr85, Ang, Hace1, Moap1, Cabyr, Capn10, Ythdf3, Zbed6, Arhgef9, Ptdss2,
Arpc2, R3hdml, Smurf2, Cetn2, Vma22, Dcaf11, Inka1, Lrp1, C2, Exosc5, Plpp1, Rpl41, Arhgdia, Shisa2, Cald1, Csgalnact2, C1ql4, Nfu1, Cpe, Trpm8, Ift74, Mphosph6, Cep295nl, Ptpra, Mtfr1l,
Snx7, Col5a1, Rsrp1, Abcd4, Med11, Gprasp3, Slfn8, Heatr9, Aebp2, Bzw1, Lmnb2, Cep192, Ppm1g, Arrb2, Galntl5, Vopp1, Pals1, Slc2a1, Cirsr, Ube2k, Igsf8, 1810049J17Rik, Slc16a5, Coil, Plekha6,
Dcph1, Ablim2, Tgfb2, Bckdha, Ndrg1, Sdhaf3, Lmf1, Ints14, Ski, Trappc1, Hspbap1, Rbfa, Chka, Ogfod2, Aaas, Ext2, Sdhb, Eif2ak2, Rnd3, Uchl5, Cox11, Ranbp1, Jcad, Zfp90, Nup54,
Ccdc127, Creb5, Trim32, Ube2f, Hjurp, Naa15, Ran, Kntc1, Bnip3, Foxc1, Pcdh1, Ccnd1, Slc6a19, Psmc2, Myo1h, Arl1, Trim26, Nicn1, Brip1, Asic1, Ccdc71l, Eef1g, Nrn1l, Cyp2d40, Rnf217,
Alkbh4, Pgbd5, Dazap2, Utp3, Tspoap1, Adamts3, Uckl1, Cpne2, Zfp768, Marchf8, Mmel1, Mex3c, Arhgap6, Alyref2, Ralbp1, Ncaph, Ntpcr, Golph3, Nxpe3, Stxbp1, Zfp446, Usp30, Iws1, Chaf1a, Tent4a,
Setdb2, Sh3bgr, Rtf1, Trappc9, Rnf216, Shc4, Krt14, Ankrd50, Rpsa, Mgat5, Ogdh, Raph1, Phactr4, Faf1, Tada2a, Oard1, Zfp91, Tamalin, Snapc1, Heca, Kank2, Nat8f1, Rsl1d1, Ercc2, Prmt2,
Ttc17, Pvr, Tmco6, Gprc5c, Adamtsl2, Clk3, Emp1, Masp1, Rngtt, Mycbp2, Fis1, Ccny, Tdrp, Nmd3, Sf3a3, Nadsyn1, Tmem176b, Trap1, Acaa1a, Sec23b, Mageb3, Shcbp1l, Nupr1, Rps13, Traf3ip2,
Cpsf6, Brf2, Lrrc51, Tpm2, Zfp385a, Naf1, Dnajb12, Usp35, Aldh3b1, Alms1, Anp32b, Dynll1, Sar1b, Klf16, Epm2aip1, Gpat3, Glrx5, Fgfrl1, Stil, Sync, Cyp8b1, Fam53c, Dctpp1, Rbfox3, Coa3,
Kcnj2, Vcpip1, Rgs10, Dnm1l, Gmnn, Hspa1b, Smpd1, Urb2, Rab11fip5, Knstrn, B4galnt2, Paxx, Pdcd6, Pias3, Atp2b1, Cabp7, Myl12b, Lin37, Rapgef3, Eogt, Dpt, Alyref, Arid1b, Dusp23, Hipk3,
Trhde, Arid1a, Ubr2, Gpr63, Phospho1, Hars2, Timm17a, Slc4a8, Fank1, Pigv, Dmp1, Stag2, Tgm2, Spata20, Aph1b, Gm11168, Spata2, Afg2a, Alkal2, Ahcyl1, Myh14, Fblim1, Ammecr1, Otx1, Smg5,
Atp5mj, Chd3, Stxbp5, Aplp1, Gpr119, Mtif3, Aamdc, Mtfr1, Ppp1r18, Klc3, Septin10, Lactb, Tas2r107, Adgrb1, Ntaq1, Adamts2, Stat5a, Ubxn6, Ccdc59, Dld, Akirin1, Sh3bgrl2, Tmx4, Nol10, Nras,
Tmem231, Cmtr1, Qki, Yipf1, Dysf, Rsad2, Dpm2, U2af1, Mmp24, Fgd6, Ank2, Spice1, Ascc2, Zfp579, Selenot, Nop10, Slc25a29, Taok3, Arhgef11, Atg3, Rhoa, Trim6, Rara, Nelfcd, Dip2c,
Lsm14a, Plcd1, Phldb3, Brd2, Magi1, Idh2, Eme2, Ctnnd1, Extl3, Robo2, Pcdhgc3, Ipo13, Cxcr3, Zfp760, Mospd2, Tmem79, Fut8, Heatr6, Kcnab2, Mapk8, Saraf, Jam2, Snta1, Ppan, Gm5444,
Epg5, Fam241a, Ppm1f, Cdc25c, Psmd2, Mxd1, Ndufa5, Dnai1, Uqcc2, Ift81, Wdr18, Ccdc57, Smim29, Itm2b, Slco1a6, Cenpo, Vamp3, Zfp526, Mrpl33, Cibar2, Ahrr, Mlst8, Drc8, Zfp688, Cherp,
Gstcd, Psap, Uvrag, Gm28043, Septin8, Lclat1, Entpd1, Nr3c2, Ddx23, Cnih2, Rab3b, Acot9, Trmt1, Plekha8, Ptcd3, Atf7ip2, Cdh22, Sec16a, Prr5, Kpna1, Wasf2, Gnpnat1, Me2, Zmiz2, Golim4,
Tulp4, Ccn2, Pramel12, Insc, Eeig1, Adarb1, Rtkn, Oga, Dlst, Lca5l, Slx9, Nuf2, 6820408C15Rik, Supt4a, Slc45a4, Cd83, Lmnb1, Sc5d, Rbx1, Klc2, Edem3, Gli3, Rbm8a, Fchsd1, Habp4,
Cwc25, Cobll1, Rnf31, Fam111a, Babam2, Cacna1b, Atp10d, Oplah, S100a4, Cnnm3, Eps15, Itgb1, Tmem204, Ca7, Dcaf13, Trim68, Wapl, Anapc11, Slc33a1, Ywhae, Tmem18, Fbxo30, Gnb1l, Plekhg4, Ubqln1,
Hccs, Cdca3, Retreg2, Traf1, Gnaz, Maskbp3, Hs1bp3, Nanos1, Atpaf1, Pacrg, Nqo2, Rnf144b, Sqor, Atg4d, Rundc3a, Caprin1, Steap2, Tgfbr1, Ins2, Smad3, Stk35, Vipas39, Trmt13, Cacng8, Gosr2,
Fn3krp, Tmem243, Cbarp, Lhx2, Plekhg3, Ppil1, Aen, Rhof, Acbd7, Mief1, Hsf2, Srgap3, Tsn, Rbfox2, Hs6st2, Bcl2l13, Tesk2, Rab3c, Gpr173, Gm5113, Espn, Ttc7, Nenf, Hs2st1, Stk10,
Ttc12, Cd80, Pgd, Polr1a, Ecrg4, Ncoa2, Wdtc1, Macf1, Wdr62, Psme2, Mettl17, Trmu, Mydgf, Lrrc72, Dgcr2, Rps21, Gem, Gng2, Abcc10, Ttll1, Zfp830, Gm14401, Tgif1, Cyp4v3, Mrps11,
Lins1, Ahctf1, Uqcrb, Fh1, Zfp639, Mb21d2, Impdh2, Or1i2, Sh2b2, Tlcd4, Flnb, E030030I06Rik, Sox12, Morn4, Pkdrej, Zcchc8, Rabep1, Nrp1, Prp2, Tle6, Sec14l1, Leprot, Tbc1d20, Sypl1, Nt5dc3,
Plscr1, Nap1l1, Trmt2a, Morc3, Ift57, Smarcal1, Nup43, Rfc3, Gtf3c4, Me3, Creld1, Casp8ap2, Reep4, Kremen1, Stx6, Mrps10, Canx, Akt1s1, Orc4, Strip2, Slc38a9, Uqcc1, Casz1, Dsel, Tln1,
Rbm26, Gm20518, Cspg5, Lbr, Plcb3, Vps37c, Sqle, Arhgdib, Pgm3, Pou2f1, Lpin3, Ubn1, Dtx3, Mgst2, Ppfia1, Crk, Slc38a12, Cdc50a, Cenatac, Wdr12, Trpc4ap, Jph1, Ubac2, Parn, Reep3,
Twf1, Mxd4, Il1rl1, Ldhd, Whamm, Nufip2, Acsl1, A430033K04Rik, Cfap53, Exosc7, Mindy1, Lypd6, Tnip1, Lars2, Phkg2, Iqcg, Fcsk, Hsf4, Nlrc3, Cd164, Notum, Calr4, Plek2, Mrpl35, Tbca,
Ssx2ip, Zfp865, Brap, Tprkb, Epb41l4a, Gfm1, Fastkd2, Nucks1, Pgm2, Ate1, Mms19, Serp2, Fam149a, Mrps27, Furin, Rab43, Rnf6, Galk2, Unc5c, E2f3, Map3k20, E2f5, Pdia4, Ppp2r2b, Ephx1,
Haspin, Rexo5, C4b, Mmp28, Pagr1a, Zup1, Nup85, Uxt, Igfbp4, Bcor, Acap3, Daxx, Fyco1, Hgd, Gm20441, Mcam, Fgd3, Myo1b, Ppig, Cyp4f13, Usp4, Itpr2, Dtnb, Hras, Scaf4,
C1galt1, Hsp90aa1, Upb1, Dpf3, Epc1, Yars2, Camk2a, E2f4, Cd74, Anapc13, Cdc42bpa, Fam193b, Dusp1, Setd5, Ggt7, Sorcs1, Tbc1d16, Hectd4, Rbis, Evi2b, Gtf2h5, Samd14, Cep162, Ugt1a6b, Gdf11,
Dcp2, Poldip3, Lrig3, Zbtb6, Vps18, Kazald1, Rnf135, Dtna, Elmo3, Nt5c2, Pde4b, Prdm4, Plac1, Rnh1, Prim2, Gpaa1, Enpp1, Trpm5, Slc13a4, Vcan, Uqcrh, Kcnk10, Calhm6, Ctnnb1, Ube2v2,
B3galt6, Chordc1, Ildr2, Atat1, Sugp2, Gatd3a, Cacna2d1, Rhbdl2, Pgls, Sv2b, Btg3, Cox7a1, Srp68, Lgi4, Psme4, Sh3bp4, Atp11c, Hexb, Chrna1, Myo1c, Lyn, Lrfn4, Hat1, Eef1akmt1, Paf1,
Mpv17, Tfcp2, Mrps7, Cgrrf1, Spink10, Pcsk7, Acer2, Phldb1, Cstf2t, Smc5, Nedd1, Stard9, Snx18, Fkbp15, Spg21, Zfp948, Cyp4f14, Klf9, Iqce, Pank2, Wdr77, Gmppb, Smim7, Pex19, Slc12a5,
Kbtbd4, Tmem45a, Mxra8, Echs1, Tatdn2, Phax, Depdc1b, Zdhhc14, Pacsin3, Sfxn1, Spin1, Plxnd1, Ube4a, Khdc4, Hecw2, Gm21985, Ell, Itpr3, Rad54l2, Dop1b, Pet100, Pde8a, Mbtd1, Kat8, Rad54l,
H2ac15, Atp1b2, Prss30, Ano6, Fzd9, Tmem43, Htra1, Rpl36a, Paxbp1, Foxn3, Kctd1, Scai, Mix23, Tirap, Rorb, Hsd17b7, Kcnab3, Rnf11, Tnrc6b, Zranb3, Pigw, Dnajc5b, Tbcc, Ndufc2, Nme2,
Emd, Uba52, Mgst3, Ccdc150, Carf, Spink4, Azin1, Ndufa7, Osbp2, Rpe, Gemin6, Mlkl, Creld2, Rasa2, Taf3, Daam2, Rbm14, Cfap206, Vti1b, Dele1, Mia3, Galnt9, Zfp11, Atpsckmt, Slc35a5,
Smim41, Sltm, Zfp46, Ccdc32, Depdc5, Coro6, Rgs20, Cldn15, Fanca, Ephb3, Erich6, Opn1sw, Ppp2r5d, Cep20, Atg4b, Kif17, Pafah1b3, Cdiptos, Stat3, Cpt2, Eme1, Nkapl, Ivd, Psma7, Cntln,
B3glct, Glrb, Bod1l, Wee1, Tor2a, Vill, Mrpl49, Kif21a, Fscn1, Vmac, Polr1h, Osgin1, Tmem185b, Aldh7a1, Clec3b, Stk16, Jade1, Skic2, Tubb2a, Cct3, Ears2, Trim69, Fam171b, Fbxl13, Lyrm1,
Exo5, Dhx8, Ppcs, Saxo6, Ogfrl1, Pde1b, Tmem259, Siral2, Ldb1, Nsmce1, Mios, H2ac8, Adh6b, Phf21a, Ccdc117, Plekha1, Dyrk3, Slc25a17, Gria1, Fxr1, Sh3bp1, Sgcg, Cish, Slc39a11, Mrm2,
Rps19, Poglut2, Os9, Mapkap1, Dzank1, Kif20a, Ankrd37, Ngdn, Morn2, Slc7a11, Luc7l3, Txndc16, Rpa1, Cib2, Pld3, Pycr2, Gm20708, A930002H24Rik, Il13ra1, Adh5, Acss3, Slc25a45, Zfp326, Dcst1, Nectin3,
Plekhm1, Tia1, Rad52, Yjefn3, Carnmt1, Dmpk, Myl6b, Pik3ca, Nav2, Tnfrsf1a, Gtpbp4, Nradd, Dstyk, Ttll13, Zfp111, Gpatch4, Lamb3, Hoxa9, Dtx4, Parp12, Pcdh9, Tmem100, Nr1h3, Brsk2, Kctd20,
Tmem182, Atp13a1, Rasal2, Mpp7, Gpbp1, Stk3, Klf3, Esco1, Opn3, Fra10ac1, Crls1, Agpat5, Slc16a13, Smpd2, Magi3, H2bc21, Tbc1d14, Zbtb17, Pold1, Ranbp17, Egln3, Micos13, Ttk, Pabpn1, Cep63,
Srpra, 4933430I17Rik, Bloc1s3, Ces1a, Chchd6, Trap1a, Lgals3bp, Eif1, Pou6f1, D8Ertd738e, Ccdc157, Nfx1, Mrpl44, M1ap, Tmem68, Cnpy4, Bcl7a, Fubp1, Eng, Rdh5, Dbnl, B3galnt1, Zfp704, Hdhd2, Oxnad1,
Tmem41b, Zmym2, Glrx, Apeh, Slc38a10, Gcnt2, Mcm7, Sap30, Myo1d, Stum, Xntrpc, Tnk2, Psma5, Actr6, Hspb6, Tubgcp6, Ikzf5, Nmt2, Rufy4, Faap20, Ift70b, Asxl1, Synj1, Dll3, Pfn1,
Fam90a1b, Kbtbd3, Nkiras1, Vps4a, Tpr, Stk38l, Chp1, Rab28, Txnrd3, Zfp664, Triap1, Spem2, Psip1, Kifbp, Engase, Lztr1, Tsen54, Osbpl6, Gm10643, Hnrnpc, St3gal5, Ism2, Gatad2b, Fam76a, Dusp11,
Jak1, Ncoa4, Plekho1, Cacul1, Eda, Plekhm2, Acvr2a, Pik3cd, 2810021J22Rik, Smim20, Myh9, Hdlbp, Atxn1, Fam168b, Atm, Lhx1, Pdcd2, Arl5a, Arv1, Cox8a, Tbc1d32, Arhgap35, Bod1, Ptrhd1, Wdr53,
Rab18, Crem, Ncapg2, Trdmt1, Nutf2, Vps29, Ldah, Abi1, Commd2, Cspp1, Mrpl15, Coro1b, Scarf2, Man2c1, Uros, Tspan18, Slc25a36, Tmod1, Mccc1, Llph, Inafm1, Slc20a1, Spaca6, Gpr160, Tmub1,
Mmd, Gid8, Prr14l, Me1, Tpx2, Cnpy3, Slc2a6, Pak1ip1, Adcy8, Wdr47, Papln, Sfxn2, Gstm1, Wdfy1, Klhl36, Optn, Ppm1j, Dapk2, Dnajc2, Ctdsp1, Mllt1, Fbxo44, Vcp, Zfp866, Pomt1,
Dtwd2, Tshz3, Rpl30, Asb6, Pola1, Gm10309, Skil, Fbxl20, Polk, Ark2n, Cdc20b, Cenpv, Nup107, Cnot12, Synpo, Rnf26, Nt5dc2, Slc35e2, Ctns, Pnn, Rnf4, Dnpep, Thrap3, Tbx3, L1cam,
Abraxas1, Kdm5a, Ppm1a, Agap1, Sec61a1, Ppp1r2, Hilpda, Cacfd1, Ppp3ca, Strada, Gfra1, Eif3j1, Foxk2, Nsun2, Scaf8, Gigyf2, Plekhb1, Rusc2, Mast4, Rpgr, Apoo, 2810408A11Rik, Btbd10, Ocel1, Smg9,
Yipf6, Cep70, Nek9, Ccdc77, Dennd2b, Ddrgk1, Cd2bp2, Fads3, Glud1, Dhrs9, Tsc2, Inpp1, Snx14, Selenos, Caml, Ilkap, Utp11, Plau, Yap1, Lonp2, Tead2, Nfkbiz, Il6, Mastl, Madd,
Naa40, Actl6b, Mesd, Zfp696, Mtmr1, Rcbtb2, Ca9, Rbp7, Klhl26, Glod4, Tmem25, Foxn2, Snx2, Trip13, Ephb1, Cep55, Rbm42, Opa1, Golga4, Nop14, Spsb3, Polr2a, Ccdc126, Arhgap44, Hint3,
Tatdn3, Atp6v0a2, Rps6ka3, Yrdc, Ankrd2, Nae1, Zdhhc20, Cd34, Atl3, Gsto1, Pam, Pprc1, Zfp428, 2610008E11Rik, Slc25a48, Mpc1, Clpx, Cdk8, Slc66a2, Rpa3, Aadat, Hnrnpf, A930033H14Rik, Kif6, Pvalb,
Zfp473, Snrpb, Apool, Snupn, Ripk1, Sp6, Slc6a8, Hspa4l, Ltbp1, Insig2, Otud5, Kxd1, Rgl1, Ube2s, Casc3, Tkfc, Mcrs1, Cstf1, Ccdc66, Bltp3b, Iqck, Zcrb1, Sufu, Adam12, Taf6l,
Acot12, Nipsnap2, Aox1, Atad2b, Hnrnpr, Npdc1, Cdon, Plscr4, Emx2, Ppox, Hpf1, Slc25a11, Stx1a, Cacnb3, Pigm, Ogt, Dhx15, Cog6, Fbxl9, Rnase4, Chic2, Mertk, Tchp, Fam76b, 4930558K02Rik,
Pdss1, Trim9, Acp1, Brwd1, Meis1, Btbd2, Cyp2f2, Micu1, Rab1a, Btf3l4, Dbp, Invs, Mrto4, S100a2, Armc8, Kctd21, Tnpo1, Ngly1, Ndc1, Inava, Dnajc30, R3hdm1, Slc7a2, Egfl7, Fhl4,
Ntn1, Kif20b, F10, Clec14a, Ints10, H4c1, Rnf220, Styk1, Ddx59, Dnajb1, Nip7, Edem2, Yif1a, Toe1, Nup35, Rasd1, Sf3b1, Hagh, Slc23a2, Ehd4, Mthfr, Alg5, Hadha, Emc2, Trim46,
Rrp36, Mrpl18, Mms22l, Slc2a13, Bnc2, Carm1, Nelfa, Hoxc10, Grpel2, Susd4, Gm7008, F8, Atosb, Pml, Snrpd2, Ndrg3, Ak6, Slc39a7, Arl5b, Asb7, Ptcd2, Pacsin2, Pepf, Cyb561d2, Mtx3,
Mtss2, Paip2, Disp2, Tlcd3a, Rbm18, Myrf, Efs, Septin4, Tmed7, Cfap221, Gng4, Osgin2, Dctn6, Emilin2, Actr5, Tmem171, Vmn1r4, H1f2, Gm20431, Srbd1, Cstdc2, A830005F24Rik, Cenpu, Ca3, Trnp1,
Dhcr24, Nln, Hbq1b, Acox1, Mcm3ap, Tas1r1, Ash1l, Shoc2, Neurl4, Ggnbp2, Daglb, Alg9, Riok3, Mmgt2, Cnot2, Mad2l2, Nphp3, Arhgap33, Col4a2, Mapkapk3, Zbtb34, Ext1, Smim19, Cybc1, Pmp22,
Btf3, Gstm5, Zfp267, Pemt, Ptger4, Tusc2, Dhx35, Ralgapb, Wdr45b, Pole3, Prkg1, A630001G21Rik, Zc3h15, Eci2, Fbxo9, Esd, Csrnp1, F2r, Coq8a, Txlnb, Stag3, Cttnbp2nl, Zfp712, Rhobtb2, Spart,
Zfp169, Abhd14b, Rps6ka2, Abhd8, Batf2, Riok2, Tmcc2, Cln8, Klhl32, Capn2, Gm15557, Cmss1, Mfsd6, Naa30, Tagln2, Mex3a, Gm26596, Eps8, 9130213A22Rik, Pnrc1, Ing4, Stk4, Rapgef4, Eif4g1, Cspg4b,
Cecr2, Neu3, B3gnt2, Msh3, Magt1, Slc1a4, Mtg2, Lrrc8a, Pnp, Ffar4, Tafa5, Arpc5, Wbp2, Siae, Top3b, Aifm2, Znfx1, Znrf3, Caap1, Phlpp2, Ighmbp2, Ccdc134, Il12a, Il23a, Kras,
Chpt1, Stk39, Pdzrn4, Slc26a6, Malt1, Stub1, Ndufa6, Atg101, Cad, Dipk1c, Muc1, C8g, Mia2, Ugcg, Brcc3, Pmaip1, Cmklr1, Cisd3, Zbtb41, Trex1, Zbtb7b, Mylk3, Frs3, Denr, Vwa7,
Ccng1, Cbx1, Atp13a2, Atp5mg, G2e3, Cflar, Zfp763, Spred2, Polg2, Zbtb8os, Tubb4b, Eif4e2, Cul3, Blvrb, Gm5105, Selp, Trim36, Gm10941, Snx16, Atp6v0a1, Mdga1, Atxn7l2, Spdya, Cdk6, Mfsd8,
Tubgcp2, Eeig2, Asnsd1, Ncaph2, Large2, Tmem116, Rassf2, Abcd3, Plcg1, Rpn2, Setx, Rnf157, Bmpr1b, Derpc, Cbl, Kat6b, Rnf38, Zfp628, Pogk, Atp6ap2, Bloc1s1, Rbm15, Hsp90ab1, Lamtor2, Chmp4b,
Zfyve16, Pcdh19, Trim21, Gbp4, Pdss2, Mks1, Zcchc2, Hdgfl2, Mtmr14, Cog5, Cyb5b, Actl6a, Adprhl1, Abca2, Rhot1, Trim24, Vamp2, Peli3, Pnpla7, Eloc, Cdk5rap2, Naa25, Znrf1, Ppard, Nlk,
Snrnp40, Rbl1, Myocd, Mipep, Tbx15, Abce1, Mcm8, Ctcf, Emc8, Cep89, Runx2, Fto, Dusp5, Trim7, Il1rap, Sympk, Mcm6, Ktn1, Isg20l2, Akap13, Trim3, Tk2, Acy3, Cxcr4, Tomm34,
Hdac5, Zfp119a, Kdg4, Glo1, Mpp4, Ctnnbip1, Oxr1, Slc66a1, Nxph3, Draxin, Arrdc1, Smc4, Nr2c1, Lhfpl6, Tyms, Gda, Dgat2, Samd1, Katnb1, A730071L15Rik, Igf1, Trip10, Atxn2, Fam219b, Ttc16,
Nbeal2, Fcho1, Cblc, Larp1b, Tmem161a, Zfp354a, Cryz, Ube3a, Ltbr, Ccnb1, Sema6d, Pot1a, Sf3a2, Uggt1, Kif13a, Arrb1, Phkb, Bag1, Sarm1, 4930523C07Rik, Psmc3, Tpd52l2, Slc39a9, Enpep, Rraga,
Prdx4, Cenpc1, Gnpda1, Iffo1, Adamts20, Prodh2, Fam204a, Tfb1m, Ndufb9, Pgrmc1, Wdr73, Ddx56, Xaf1, Ubr7, Dipk1b, Sec31a, Sephs1, Cenpx, Hspa8, Cand1, Psat1, Rnf40, Ndufv1, Zfp667, Isl2,
Zcchc24, Dhrs13, Ptprs, Nr1i2, Txlna, Hnrnpa0, Atxn7l3, Paip1, Fa2h, Kdm4a, Gm5464, Rpl35a, Vps13b, Tceal1, Aqp9, Sack1h, Ap1s1, Enpp4, Pafah2, Ptpn3, Tra2b, Sass6, Snrpb2, Hdac1, Khdrbs3,
Dbil5, Secisbp2l, Ruvbl2, Acp3, Sppl2a, Nupr2, Ttc41, Gtpbp3, Nt5e, Cenpi, Sema4c, Dnajc3, Abhd12, Gabra6, Txndc12, Osgepl1, Atp5mc3, Scap, Farsa, Cuedc2, Gm37988, Cdk2ap2, Spef1l, Ksr1, Med16,
Vps13a, Ncdn, Ripor2, Mfap1b, Ypel1, Marchf10, Mpv17l, Slc35f6, Or1o4, Ube2v1, Meig1, Hsd17b3, Krt15, Otud1, Rfx5, Btbd3, Pcnt, Larp4b, Ccnk, Slc4a7, Rc3h2, Fktn, Appl1, Slc25a25, Zbtb1,
Irf3, Ccdc30, Knop1, Sec24d, N4bp3, Gle1, Usp32, Gata4, Cebpzos, Psen2, Sycp2l, Washc4, Ccpg1, Ola1, Lcmt2, Acer3, Lipa, Uhrf1, Ppip5k1, Col1a2, Ucma, Amigo3, Cnot1, Marchf2, Fam220a,
Ahsa2, Mrpl14, Itprip, Alg3, Cfap410, Micu2, Ech1, Rin1, Crip2, Lin9, Pdlim2, Psen1, Rbp4, Bcl6b, Tarbp1, Actn4, Arid4b, Rab33b, Senp2, Mgst1, Gpatch11, Bcl9, Chmp6, Mcm2, Hoxa1,
Tmt1a, Ssr3, Rp2, Hibch, Clec16a, Irf2bpl, Alg11, Brms1l, Stau1, Mcfd2, Arl10, Zfp24, Tmem63b, Arl6ip1, Hsd3b7, Tnfrsf11b, Hectd1, Nfil3, Zcchc14, Sfmbt1, Lss, Camp, Usp49, Napepld, Rnf167,
Dynlt4, Vezt, Nelfb, Ntan1, Unc93b1, H2-Q4, Agpat1, Zxdc, Adamts8, Zswim1, Pfkfb4, Reck, Sars1, Zscan12, Nod2, Pgap2, Ace, Mybl2, Dgkz, Upf2, Nprl2, St7l, Nucb2, Cox6b2, Lrrc45,
Rpl29, Lpcat4, Dusp22, Fam53b, Cbfb, Rbpj, Gnat2, Herc3, Ppp3r1, Lrp12, Tex2, Trappc10, Impdh1, Selenoo, Cox10, Tmed4, Hsd17b11, Aip, H2ac23, Pgap3, Prkag1, Ninj1, Arb2a, Usp18, Nfia,
Trmt9b, Tpd52l1, Ccdc107, Nxn, Lmtk2, Traj32, Ncs1, Lix1l, Rrp1, Bambi, Trp53bp2, Galnt15, Kpnb1, Dgat1, Ppp2r1b, Nfib, Alg10, Stxbp3, B4galt5, Bud23, Ccar1, Wiz, Cyp46a1, Msn, Dhcr7,
Zdhhc8, Tyw3, Sgk1, Mettl13, Slc16a4, Zfp369, Tspan6, Lrrc17, Echdc1, Vps52, Cmya5, Msi1, Lrrk2, Acbd5, Zfas1, Maged1, Sult2b1, Vma21, Tmem87a, Gabpb1, Krt80, Gbp6, Acadm, Ebf4, Tfdp1,
Klhdc8b, Nabp1, Plin3, Gin1, Bhlhe41, Nfs1, Sh2d3c, Ndufv3, Akt2, Nudt16, Krit1, Xpnpep3, Nos1, Numbl, Hira, Dkc1, Rab11fip1, Cklf, Klhl29, Mfn1, Ino80b, Rps20, Mrpl42, Ramacl, Rmp64,
Sestd1, Pot1b, Ubxn8, Brpf3, Snap23, Calr, Ccl25, Dcun1d2, Ercc6l2, Atg14, Etv1, Zswim8, Vgll3, Usp2, 9430097D07Rik, Pxn, Ripply1, Recql5, Pdap1, Nol6, Socs4, Lmo2, Rabl6, Pxdc1, Sec62,
Smc6, Dcbld1, Clec10a, St6galnac6, Btbd8, Coq6, Purg, Rnf126, Rcn1, Trim41, Chrna2, Kif16b, Cfap20, Unc50, Anln, Cox18, Med18, Galnt1, Nipsnap3a, Il4i1, Zfhx2, Armc2, Slc44a1, Patz1, Hif1an,
Tpst2, Vdac1, Psph, Inhba, Thap2, Asap3, Mkrn2, C1qbp, Elac1, Tmem245, Fbxw5, Irx2, Lpcat1, Tcf4, Fbxw8, Disp1, Map4, Mgmt, Foxd2, Dnmt3l, Rwdd1, Dot1l, Lman2, Lsm3, Mapkapk5,
Loxl1, Slc41a3, Tpra1, Xylb, Rnft1, Bmal2, Nr4a2, Rcc1l, Pole4, Rnf187, Lmbr1l, Dgke, Rilpl2, Pdik1l, Lats1, Fhod1, Lipe, Arl6, Cluh, Hsdl2, Ctdsp2, Nherf2, Mrpl38, Timm23, Sspn,
Ube2j1, Pitpnb, Primpol, Yipf4, Pten, Haus4, B3gnt9, Pias4, Tom1, Ano1, Tmed8, Dhodh, Wdr37, Cep250, Cbx7, Rpap3, Marchf3, Selenoi, Coasy, Cebpg, Gas6, Plekhg2, Stmn1, Hlx, Mgat1,
Abca8b, Ywhah, Rnf34, Zfp954, Lonp1, Loxl3, Adat2, Ecel1, Rrp7a, Usf3, Med25, Pole2, Cops7b, Tbc1d5, Eloa, Cs, Med14, Lsp1, Cdk14, Romo1, Mcm10, Acta2, Gak, Kalrn, Rubcn,
Lamtor3, Plxdc1, Prpf38a, Ppp1r21, Lrr1, Kctd18, Zfp706, Dph6, Trafd1, Sectm1b, Arl2, Ldb3, Upf3a, Bcl2l12, Zfp444, Dusp16, Agt, Ada, Golga1, Ddx55, Hmgn2, Prdm15, P4ha1, Senp5, Ska2,
Exoc5, Arhgef10, Abhd6, Dnai4, Zfp438, Sumo3, Arl3, H2bc22, Zhx3, Zbtb12, Ebpl, Ndufb4, Mcoln1, Isyna1, Bmp2k, Khdrbs1, Hoxc13, Cry1, Racgap1, Hist1h2ap, Atp5if1, Adgra3, Mettl27, Gjc1, Fbxo6,
Ppp4r3b, Rps5, Epm2a, G3bp1, Arsg, Galnt10, Klf2, Plekhb2, Fbxo48, Tbck, Clcn6, Fhip1b, H1f10, Zfp551, Ece1, Derl2, Mttp, P4hb, Csnk1g1, Ggps1, Prdx3, Adam22, Zfp426, Rsph9, Nudt22,
Sbk1, Slc25a22, Adgrg6, Plaat3, Coprs, Zwint, Ccdc93, Clcn2, Nusap1, Vps37b, Tmbim4, Tbc1d1, Vcf2, Orm3, Pdia3, Krt13, Rab44, Abcb4, Grb2, Pgam1, Mafk, Parg, Hmgn1, Gm14496, Sirpa,
Ost4, Stat6, Fer, Chadl, Rabepk, Map2k2, Vapb, Gnptg, Oaz1, Dhrs11, Mat2a, Phlda3, Eml5, Adsl, Nqo1, Hsd17b8, Apod, Nckap5, Acyp1, Ghdc, Mtx1, Acaa2, Fkbp4, Lox, Cbll1,
Pum1, Crkl, Mfng, Osgep, Gnl1, Laptm4a, Psmc5, Mfsd2b, Ero1b, Hdac11, Retn, Nudt13, Slc25a28, Ppp1r10, Polr2b, Ptgr2, Sacm1l, Bmp8a, Nckipsd, Cers5, Borcs6, Polr2h, Ttc3, Slc35e1, Slc25a27,
Ccdc88a, Atp6v0d1, Mrgpre, Haus2, Zmym4, Glb1, Slc35e3, Ppp2cb, Lcn2, Bltp1, Coq5, Zfp119b, Tor1aip2, Myl9, Glis3, Rps18, Piezo1, Itga1, Ralgds, Ckap2l, Zfp110, Acad10, Smg1, Il34, Usp16,
Hk2, Tmem94, Cpm, Prpf6, Lta4h, Chchd5, Atp5f1b, Cbfa2t2, Thoc1, Selenom, Eif6, Gpt, Fbxl21, Mtcp1, Ap1m1, Kif14, Mre11a, Camkk2, Atg2a, Bag5, Usp48, Hmgb1, Hyal2, Ap2s1, Pold3,
Ankrd17, Cage1, Mdh1, B4galnt1, Rpl7a, Oxa1l, Ston1, Zfp41, Rprm, Acot7, Rps10, Tspan14, Rom1, Zfp606, Srm, Arhgap12, Zfp157, Tpp2, Unc13a, Chtf8, Fosb, Gns, Tnni1, Immp2l, Dnajb9,
Kdm5c, Adgrl1, Prdx1, Iqcf3, Ttc19, Castor1, Brd10, Tsc22d1, Gpr75, Blm, Tsnaxip1, Arhgap4, Phc2, Map3k2, Sat1, Fam193a, Twnk, Zfyve1, Nmb, Anxa2, Dalrd3, Trio, Ampd3, Higd2a, Cks1b,
Pdgfa, Mapt, Gphn, Hlf, Ralgps1, Ccdc137, Fam3a, Gspt1, Zmat3, Fstl1, Sfxn5, Slc25a32, Gm2a, Ppp1r9b, Pradc1, Zc3h7a, Uhmk1, Tril, Ppil6, Heg1, Tmem69, Foxred2, Slc25a12, Etfa, Vmp1,
Hinfp, Kidins220, Cdc37l1, Gpi1, Pbld2, Supt5, Tsr3, Retreg3, Arhgap11a, Thra, Nfyb, Aph1a, Uimc1, Man2a1, Nemp1, Sox4, Nog, Cnnm4, Pald1, Tlr6, Spg7, Stx5a, Tprn, Klhl7, Scp2,
Kif5b, Whr1, Grhpr, Ccdc92b, Eif4ebp1, Cdca2, Pank3, Pmepa1, Rsu1, Svbp, Mepce, Cinp, Rnf19b, Sema3f, Map4k5, Nus1, Atp5mc1, Ikzf3, Nucleolin, Ifi207, Zswim4, Tsc22d4, Auts2, Pip4p2, Slc25a20,
C1qtnf6, Synrg, Kmt2a, Pop7, Agrn, Glt28d2, Hoxa6, Cpz, Uhrf2, Map3k12, Med17, Btbd9, Dhx9, Il17rc, Armc10, Cdc42ep1, Rab5a, Fhip2a, Ccna2, Ddi2, Hnrnpa1, Tanc2, Zswim3, Large1, Cdk5r1,
Pacs1, Nipsnap3b, Lrrc14, Nolc1, Rsph1, Sae1, Rogdi, Amdhd1, Tmem198, Styxl1, Lrrc61, Elp1, Actr1a, Pex10, Klhdc2, Pik3c3, Zgpat, Gsk3b, Cabp1, Prkar1b, Nxt2, E2f2, Mov10, Spdye4b, Ppp4r3a,
Myo19, Ankrd28, Cnot9, Dgcr6, Phtf1, Tmem160, Rab5c, Negr1, Cebpd, Klhl15, Slc25a33, Cog4, Creb1, Miga1, Gfod2, Mob3a, Zswim7, Rab5if, Wwtr1, Jup, Dlx4, Glg1, Nop16, Tns1, Slc12a6,
Esrrb, Mtf1, Dusp14, Cars1, Frmd4b, Fgf2, Urm1, Taf6, Chmp5, Arhgap18, Dnaja1, Slc12a2, Crlf2, Sdc1, Eya3, Marchf7, Tmem150a, Zscan21, Lamb1, Pitx2, Rrp9, Tctn1, Kitl, Zbtb44, Myorg,
A130057D12Rik, Ggh, Cmc4, Tyw1, Cd109, Pak2, Rgs11, Ppm1b, Polr3e, Ydjc, Mylk, Col19a1, Rplp1, Polr3g, Lpin2, Ahdc1, Lig1, Nup133, Ptprj, Slc7a5, Cav1, Xpo6, Akr1b10, Ganab, Zc3h4,
Mcrip2, Tasp1, Fam50b, Mterf2, Cep120, Brk1, Nfatc2ip, Zfp335, Caprin2, Slc26a2, Zfp62, Zfp414, Tmem132a, Akr1b1, Mapre1, Tmem63a, Tmem38a, Sptlc2, Usp12, Sh3bp5, Fads2, Gm527, C1d, Trbv31, Neil1,
Rela, Tram2, Epb41l5, Abl2, Ints11, Ppil4, Lrtm2, Ndufa9, Sertad4, Phgdh, Mmab, Ganc, Armc6, Cd36, Fam161b, Katna1, Czib, Znhit6, Spop, Mims1, Etaa1, Yme1l1, Pnpo, Plxnb1, Lrrc52,
Sac3d1, Nectin2, P3h4, Hmces, S100a8, Sorbs2, 1700020L13Rik, Surf4, Mrpl47, E2f8, Fam110a, Tmtc2, Scpep1, Crlf3, Amdhd2, Acp5, Fam199x, Ptpdc1, Axl, Mrpl11, Rassf8, Atp5mc2, Mroh1, Zfand2b, S100pbp,
Zfp871, Tipin, Eif2b2, Septin9, Heatr3, Hoxb6, Psmd7, Zfp961, Cdyl2, Slc2a8, Fundc1, Rpl5, Terf1, Khk, Gale, Mdc1, Cmpk1, Tmem208, Gorasp1, Mpp2, Prmt7, Ube2e3, Kiss1r, Trappc6a, Lbp,
Lyar, Psma4, Dync1i2, Usp42, Kiz, Gls2, Rnf2, Fkbp14, Ddx24, Ift140, Blzf1, Atp7b, Ier3, Timm10, Slc30a7, Vpreb1a, Ptp4a1, Crebrf, Popdc2, Gadd45g, Gm4861, Ovol2, Drd4, Aknad1, Gm28042,
Sirt2, Usp10, Pex13, Mphosph10, Cyb5d1, Tmcc1, Gtf2e2, Slc49a3, Stard7, Cox5a, Kiaa0895, Mrpl51, Coa4, Nab1, Idua, Anapc5, Necap2, Gtf3c1, Txnl4b, Tspan33, Kctd17, Bcl2l1, Slx1b, Eprs1, Trpm2,
Erbin, Yaf2, Irf2bp2, Ncapd2, Nrdc, Tmod4, Tnfaip8, Mknk1, Dnajc1, Zfp36l2, Rab26, Sdhc, Eif4a1, Dnajc25, Cpne1, B4galt7, Ccnj, Marf1, Inpp5a, Ccm2, LTO1, Eif2d, Mogs, Luc7l2, Mrrf,
Rhno1, Kifap3, Tpt1, Polb, Tinagl1, Bsdc1, Babam1, R3hcc1l, Clip1, Syngr2, Exoc4, Hdc, Cntrl, Zfp383, Fat4, Bnip3l, Pimreg, Snx6, Fosl1, Dhfr, Sap30bp, Hapln4, Chchd2, Dolpp1, Zfp334,
Abcb1b, Agfg2, Cfap119, Rgma, Tacc3, Chd6, Zmat2, Insl6, Zfp2, Hmcn2
